SARS-CoV-2 Infection
Homo sapiens, Harmonizome dataset Reactome Pathways 2024

Link: https://reactome.org/PathwayBrowser/#/R-HSA-9694516
Set type: pathway
Association: protein-pathway associations from curated pathways
Measurement: association by literature curation

Genes (298):
RPS3A, VPS33A, GPC2, ATG14, SUMO1, SNRPD1, NRP1, ANO6, NUP58, CHMP3, RPS8, KPNA2, HAVCR1, TUSC3, VPS45, SIKE1, TMPRSS2, PIK3C3, RPS19, ISCU, DDX5, NUP43, IFNA14, ANO4, RIGI,
RPS3, PIK3R4, NUP54, CHMP2B, SNRPB, RANBP2, IFNA10, GJA1, CANX, NLRP12, PARP4, RNF135, IFNA4, PRMT1, SRPK1, SDC3, CSNK1A1, HLA-A, YWHAQ, B2M, CTSL, HLA-E, NUP88, MASP2, RPS18,
ZDHHC20, RPS7, BECN1, NUP210, TLR1, TPR, MAVS, ZDHHC8, IRF3, VPS39, AAAS, RPS25, SEC24C, VCP, ST6GALNAC2, GEMIN6, STT3A, FAU, PTPN6, RPS16, G3BP2, RPS4Y1, IFNA6, SNRPF, ANO10,
HFE, EDEM2, HSP90AA1, MGAT1, IKBKB, IFIH1, ANO5, UBE2N, ANO1, ZDHHC2, CHMP4C, MAN2A1, IL17RA, CAV1, TJP1, AGRN, STAT2, MAP1LC3B, NUP93, NUP42, NUP153, RPS4Y2, IFNA16, TUFM, GANAB,
CHMP2A, IFNA7, TBK1, MGAT4C, ST6GALNAC3, SEH1L, GOLGA7, NUP188, VPS41, IFNB1, VPS18, YWHAZ, CHMP4B, MOGS, HSP90AB1, IFNA21, PATJ, UBE2I, SRPK2, PRKCSH, DDOST, RPS9, RPS13, LARP1, SEC24D,
GPC6, POM121, ZCRB1, MBL2, NUP133, GPC3, UVRAG, IRAK1, RPS27A, MAN1B1, FURIN, VPS33B, GEMIN8, RPS17, TLR2, CHMP6, CREBBP, GEMIN5, SFTPD, IFNA8, NUP62, PARP8, RPS2, DAD1, ZDHHC11,
SDC4, ANO7, RPS27, IFNAR1, IL17RC, CNBP, MAP3K7, HLA-F, HLA-G, ST3GAL2, ANO8, PARP6, ST3GAL1, TAB3, TLR8, RPS12, PARP14, IRF7, ST3GAL3, AKT1, RPS23, YWHAG, GEMIN7, CHMP4A, ST3GAL4,
GSK3A, G3BP1, IKBKE, TAB2, NUP37, RPS27L, RPS14, ANO9, RPS11, TLR7, RPS5, RPS24, ISG15, IFNAR2, RPSA, VHL, VPS16, YWHAH, SAR1B, NUP160, ZDHHC5, RIPK2, NLRP3, IFNA2, IRAK2,
PARP9, SEC24B, TRAF6, RPS6, RPS26, UBA52, RPS10, AKT3, PARP10, RPS28, FUT8, MGAT4A, GEMIN4, RPS4X, SNRPE, IKBKG, UBB, NUP205, SDC2, MAGT1, GALNT1, SDC1, YWHAE, SFN, ZDHHC3,
TAB1, IFNA5, NUP98, GPC5, NUP214, UBE2V1, ANO3, PARP16, NOD1, HSPG2, HLA-C, SNRPD3, TOMM70, PTPN11, MASP1, RAE1, NUP107, HLA-B, UBC, IFNA17, MGAT5, PALS1, NUP155, TRIM25, NUP85,
SMN1, RPS15, RPS29, TRAF3, NOD2, PDPK1, STAT1, NDC1, NUP50, TRIM4, MGAT2, GSK3B, ACE2, SEC23A, GPC1, CHUK, RPS15A, GEMIN2, IFNA1, CRB3, RPN1, RB1, YWHAB, VPS11, NUP35,
SNRPG, JAK1, POM121C, GPC4, SNRPD2, RPN2, ZDHHC9, ST6GALNAC4, DDX20, STING1, ANO2, SEC24A, AKT2, TKFC, MGAT4B, IL17F, ST6GAL1, RPS21, RPS20, SEC13, TYK2, IL17A, CHMP7
